# D4-GDI Signaling Pathway

Organism: Mus musculus
Source: SMPDB, Enrichment Map gene sets
Note: members projected from human orthologs

Genes (12):
- Apaf1 (apoptotic peptidase activating factor 1)
- Arhgap32 (Rho GTPase activating protein 32)
- Arhgap5 (Rho GTPase activating protein 5)
- Arhgdib (Rho, GDP dissociation inhibitor beta)
- Casp1 (caspase 1)
- Casp3 (caspase 3)
- Casp8 (caspase 8)
- Casp9 (caspase 9)
- Gzmb (granzyme B)
- Jun (Jun proto-oncogene, AP-1 transcription factor subunit)
- Parp1 (poly (ADP-ribose) polymerase family, member 1)
- Prf1 (perforin 1 (pore forming protein))

Identifier: SMP0066935
